Organism: Homo sapiens
Source: Harmonizome
Statements describing functions of genes distilled from biomedical publications

## factor1insulinlike
Genes: IGF1, IGF1R

## usedependent
Genes: SCN4A, SCN5A, SCN9A

## usp16
Genes: HERC2, USP16

## arginineserine
Genes: DDX23, LBR, SRPK1, SRPK2

## dpb10402
Genes: HLA-DPB1, HLA-DRB1

## irak4independent
Genes: IRAK4, TLR9

## salted
Genes: CDH1, CDKN2A, MLH1

## filamentforming
Genes: DES, MATN2, NEB

## indazole
Genes: CYP2E1, PAK4

## mir26a12
Genes: BDNF, MIR26A1, MIR26B

## siteselective
Genes: INS, RUNX2

## irontransferrin
Genes: FURIN, HAMP, MTOR, TF

## hippocampaldependent
Genes: APP, CRTC1, IL6, PRNP

## brainstemcerebellum
Genes: IL12A, IL7R, TNFRSF1A

## argininemediated
Genes: AKT1, GPRC6A, MAPK1, MAPK3, PIK3CA

## mir1293p
Genes: CCP110, MIR129-1, MIR129-2

## aspartyl
Genes: ASPH, BACE1, DNPEP, PIP, SPPL3, STK39

## b1cb2
Genes: BDKRB1, BDKRB2

## membranelinker
Genes: ACTN1, ICAM2

## spindleassociated
Genes: GSK3B, SPAG5, TMEM201

## cdc14bdependent
Genes: CCNB1, CDC14B, CDC25C, CDK1

## c4bpbc4bpa
Genes: C4BPA, C4BPB

## hypertensionlinked
Genes: ADD1, CFTR

## saltdependent
Genes: DEFB103B, EGR1

## egfrpkcraserkcreb
Genes: CREB1, EGFR, JUN, MUC2, RPS6KA5

## apoptosisproliferation
Genes: E2F1, MLXIPL

## developmentmaintenance
Genes: CLIC5, EZR

## cdk2associated
Genes: CDK2, PTPN11, WEE1

## mir124mediated
Genes: ITGB1, MIR124-1, MIR124-2, MIR124-3, STAT3

## hip2
Genes: DIABLO, UBE2K


Collection: GeneRIF Biological Term Annotations
